GO term: rRNA 3'-end processing
Species: Dictyostelium discoideum
Database: Gene Ontology annotations
Description: Any process involved in forming the mature 3' end of an rRNA molecule.
Identifier: GO:0031125
Synonyms: rRNA 3' end processing
Parent terms: is a rRNA processing; is a RNA 3'-end processing
Child terms with annotated genes: endonucleolytic cleavage to generate mature 3'-end of SSU-rRNA from (SSU-rRNA, 5.8S rRNA, LSU-rRNA) (1); exonucleolytic trimming to generate mature 3'-end of 5.8S rRNA from tricistronic rRNA transcript (SSU-rRNA, 5.8S rRNA, LSU-rRNA) (8)
Aspect: biological process
Evidence codes: IBA biological aspect of ancestor

Genes annotated directly (2):
- rexo4 (RNA exonuclease 4): involved in, IBA
- rexo1 (RNA exonuclease 1): involved in, IBA

Further genes annotated to more specific terms (9):
- DDB_G0292692 (hypothetical protein)
- exosc10 (3'-5' exonuclease)
- DDB_G0285377 (hypothetical protein)
- eriA (RNA exonuclease)
- DDB_G0291310 (hypothetical protein)
- DDB_G0280251 (hypothetical protein)
- DDB_G0271100 (hypothetical protein)
- rps21 (40S ribosomal protein S21)
- DDB_G0276783 (hypothetical protein)
